Cell type: Hepatocytes
Species: Homo sapiens
Database: xCell

Signature 1 from FANTOM (192):
GAS2 ABCA8 PCOLCE2 PCK1 AGT TM4SF4 EPHX2 ABCG5 ANXA10 CYP2C19 DPYS SLC7A9 KNG1 ACOX2 SLC6A1 SERPINA4 ANPEP TMEM176A APCS TTR RUNDC3B HGD TMEM176B TM4SF5 SPINK1
MYLK ABCB1 HSD17B11 RGN HPN SLC17A2 ALDOB CDO1 ECHDC3 LGALS4 SLCO1B1 CYP2C9 F2 ACADL CYP2C8 C8A SLC38A4 PAH HAO1 ABAT ARSL APOA2 AFM A1CF ANGPTL3
GC HLF MTTP TDO2 APOA1 SLC22A1 MT1G MAT1A SULT2A1 PLA2G4C TFR2 ALB GLDC ALDH8A1 HPX UBD FXYD1 MYRIP C4BPB AKR1C4 GBA3 UGT2B4 C1S GHR HABP2
SERPINA6 SERPINC1 APOE CYP7A1 NR1H4 FABP1 HRG DAO RETREG1 CPN2 LECT2 FERMT2 HSD17B6 APOC1 EHHADH KMO VNN1 CYP3A5 BAAT SLC47A1 C1R AOX1 ADH1A ASGR1 OTC
HPD PAPSS2 BHMT FGA F13B GATM CYP3A4 CYP2E1 TFPI AGMAT CUX2 HHEX MAN1A1 UGT2A3 VTN ITIH3 SLC2A2 ACSM5 LIPC SERPINA7 C9 C4BPA C8G SERPING1 NAT8
SDC2 PXMP2 PBLD PROX1 GYS2 BHMT2 QPRT AHSG CPS1 MT1M APOH F9 MAOB APOC3 MBL2 NR1I3 SNX10 C2 ABCC2 APOM SERPINA5 SLCO1B3 SKAP1 SERPIND1 PON1
VIL1 UGT2B15 GNMT RBP4 CD14 SPP1 KCNJ8 RARRES2 ADH6 SLC17A3 ABCB4 ENPEP SALL1 AGXT SLC30A10 F5 FGL1 ORM1 AKR1D1 INHBE SLC10A1 SERPINF2 DIO1 C8B IGFBP1
FGG PIPOX FGB TRPM8 HAO2 CPB2 SERPINA1 C5 TAT AMBP PPP1R3C IQGAP2 ITIH2 GRB14 NNMT ATF5 SERPINA10

Signature 2 from FANTOM (167):
GRB14, CDO1, SERPINA4, GATM, SPINK1, AGMAT, APOA1, HPN, HAO1, GBA3, VNN1, ITIH2, BHMT, ACSM5, HPX, APOA2, NNMT, C8B, VIL1, SERPINF2, CYP2E1, GC, HABP2, PCK1, HSD17B6,
MTTP, FGA, FGL1, ADH1A, ARSL, SLC6A1, SKAP1, APOC3, AGXT, TTR, TMEM176B, GYS2, SERPIND1, MAOB, ALDH1A1, PAH, TAT, NR1H4, SPP1, SERPINA6, FGG, CYP3A5, ANXA10, NR1I3, ABAT,
LECT2, FABP1, SLC30A10, CYP3A4, EHHADH, BHMT2, GHR, MBL2, PIPOX, IQGAP2, RARRES2, F9, SLCO1B1, HRG, SNX10, KNG1, PLSCR4, SELENOP, MT1M, F13B, CPS1, UBD, AKR1C4, ALDOB, AHSG,
ABCG5, TRPM8, UGT2A3, APOC1, GAS2, HHEX, RBP4, LGALS4, ANPEP, SLC17A3, HPD, ALB, GNMT, A1CF, CYP2C9, ALDH8A1, APOH, C1R, CPB2, GSTA1, TM4SF4, RUNDC3B, APOM, APOE, FGB,
SDC2, AKR1D1, HGD, MT1G, SLC2A2, CRYM, PCOLCE2, APCS, UGT2B4, SULT2A1, EFHD1, TMEM176A, C1S, LIPC, INHBE, BAAT, SERPINA5, AMBP, MAT1A, OTC, NAT8, SLCO1B3, F2, SERPINA1, PAPSS2,
VTN, DPYS, TDO2, C4BPA, CYP2C8, ANGPTL3, MYRIP, ASGR1, ADH6, CYP7A1, ENPEP, QPRT, DIO1, C4BPB, C9, SERPING1, ORM1, ABCB4, AGT, SERPINA7, F5, PLA2G4C, C8A, SERPINC1, AOX1,
ABCA8, IGFBP1, C5, UGT2B15, ITIH3, ABCB1, SALL1, ADH1C, FXYD1, AFM, SLC22A1, SLC10A1, SLC38A4, C8G, ACOX2, PON1, MYLK

Signature 3 from FANTOM (161):
A1CF, ABCA8, ABCB1, ABCB4, ABCC2, ABCG5, ACADL, ACOX2, ACSM5, ADH1A, ADH6, AFM, AGMAT, AGT, AGXT, AHSG, AKR1C4, AKR1D1, ALB, ALDH8A1, ALDOB, AMBP, ANGPTL3, ANPEP, ANXA10,
AOX1, APCS, APOA1, APOA2, APOC1, APOC3, APOE, APOH, APOM, ARSL, ASGR1, BAAT, BHMT, BHMT2, C1R, C1S, C2, C4BPA, C4BPB, C5, C8A, C8G, C9, CDO1, CPB2,
CPS1, CYP2C8, CYP2C9, CYP2E1, CYP3A4, CYP3A5, DIO1, DPYS, EHHADH, ENPEP, F13B, F2, F5, F9, FABP1, FGA, FGB, FGG, FGL1, FXYD1, GAS2, GATM, GBA3, GC, GHR,
GLDC, GNMT, GRB14, GYS2, HABP2, HAO1, HAO2, HGD, HHEX, HLF, HPD, HPN, HPX, HRG, HSD17B6, IGFBP1, INHBE, IQGAP2, ITIH2, ITIH3, KMO, KNG1, LGALS4, LIPC, MAOB,
MAT1A, MBL2, MT1G, MT1M, MTTP, MYLK, MYRIP, NAT8, NNMT, NR1H4, NR1I3, ORM1, OTC, PAH, PAPSS2, PCK1, PCOLCE2, PIPOX, PLA2G4C, PON1, PXMP2, RARRES2, RBP4, RUNDC3B, SALL1,
SDC2, SERPINA1, SERPINA10, SERPINA4, SERPINA5, SERPINA6, SERPINA7, SERPINC1, SERPIND1, SERPINF2, SERPING1, SKAP1, SLC10A1, SLC17A3, SLC22A1, SLC2A2, SLC38A4, SLC6A1, SLCO1B1, SPINK1, SPP1, SULT2A1, TAT, TDO2, TFPI,
TM4SF4, TMEM176A, TMEM176B, TRPM8, TTR, UGT2A3, UGT2B15, UGT2B4, VIL1, VNN1, VTN

Signature 1 from HPCA (158):
A1CF, AADAC, ABCB11, ACADS, ACAT1, ACSM5, ADH1A, ADH1B, ADH1C, AFM, AGMAT, AHSG, AKR1C4, ALDH2, ALDH3A2, ALDH6A1, AMBP, ANGPTL3, APCS, APOA1, APOA2, APOC3, APOE, APOF, APOL1,
ARG1, ATF7IP2, BCHE, BHMT, C1R, C4BPA, C5, C6, C8A, C8B, C8G, CCDC198, CCDC69, CCL16, CDO1, CEACAM1, CEBPA, CFH, CPB2, CPN2, CRP, CXCL2, CYB5A, CYP2A6, CYP2A7,
CYP2C8, CYP2C9, CYP2J2, CYP3A5, CYP4F12, DDC, DEFB1, DIO1, DPYS, EHHADH, ELF3, EPHX1, EPHX2, F10, F11, F13B, F2, F5, F7, F9, FABP1, FCN2, FGA, FGB, FGG,
FGL1, G6PC1, GADD45G, GC, GCGR, GCH1, GCKR, GSTA1, HAAO, HAL, HAO1, HGFAC, HMGCS2, HP, HPX, HRG, HSD17B6, HYAL1, IGFALS, IL17RB, ITIH3, KHK, KLKB1, KNG1, KYNU,
LBP, LCAT, LGALS4, MAN1A1, MIA2, MLXIPL, MT1F, MT1G, MT1X, NPC1L1, NR1H4, OGDHL, ORM1, OSGIN1, PCCA, PCK1, PCSK6, PGCKA1, PID1, PLA2G2A, PON1, PROZ, PZP, QPRT, SDS,
SEC14L4, SELENBP1, SEMA4G, SERPINA1, SERPINA10, SERPINA6, SERPINA7, SERPINC1, SERPIND1, SERPINF1, SERPINF2, SERPING1, SHC2, SLC17A2, SLC17A4, SLC22A1, SLC22A7, SLC27A2, SLC27A5, SLC2A2, SLC30A10, SLC38A3, SLC38A4, SLC47A1, SLC6A1,
SLC7A2, SLCO1B1, SLCO1B3, SPINK1, TAT, TM4SF5, UGT2B4, UPB1

Signature 2 from HPCA (185):
C8G, ATF7IP2, CYP2C8, CTSO, AGMAT, GCKR, SLC1A1, PC, GCH1, SLC17A4, C4BPB, BAAT, AHSG, ACAT1, DDO, GYS2, EPHX2, APOA1, CPB2, LBP, AMBP, SLC10A1, ACSM5, GCGR, NR1H4,
KLKB1, F11, CYP4F11, LGALS4, RET, C5, CYP2A6, CYP2B6, A1CF, F7, SULT2A1, HAAO, KCNK5, SLC27A2, LIPC, SLC47A1, SEPHS2, ITIH3, AADAC, AGT, ASGR2, APOC3, SERPING1, TTPA, IL17RB,
C8A, GRTP1, SLC22A1, MASP1, HYAL1, LECT2, SLC7A9, CYP3A5, GNMT, SLC26A1, SPINK1, ENPP1, HABP2, UPB1, CYP2C9, DDC, APOF, PROZ, SLC2A2, TFR2, G6PC1, INHBC, LPIN2, BHMT2, MIA2,
GC, CFB, SLC38A4, COL18A1, OGDHL, THPO, APOL1, ALDH8A1, DIO1, ABCB11, GHR, UGT2B4, SLC30A10, ENTPD5, ITIH2, CEBPA, INHBE, HAO1, SLC27A5, RNASE4, SLC25A13, MT1G, FCN3, DAO, MAT1A,
HSD11B1, UBD, FABP1, SERPINA6, SEL1L, GREM2, SPP2, C8B, CFH, MT1F, KNG1, CPN2, SLCO1B3, F5, PZP, CYP2J2, PON1, AKR1C4, SLC22A7, CYP4F12, MAN1A1, APOH, PGCKA1, ALDH6A1, APOA2,
HRG, EHHADH, IGFALS, FGA, TM4SF5, CAT, ALDH2, AFM, MLXIPL, FCN2, SERPINF2, FGL1, PCCA, CCL16, NR1I3, HAL, COLEC11, ADH1C, PCK1, C6, C4BPA, ADH1A, SLC35C1, APOB, NR5A2,
F9, HMGCS2, TAT, SLC35D1, SERPINA10, INSR, HSD17B6, SERPINA1, HGFAC, SERPIND1, DCXR, F2, DPYS, CREG1, TMPRSS2, F10, BHMT, EPHX1, SEC23A, HSD17B2, KHK, SEC14L4, APOE, SLCO1B1, PID1,
C2, SERPINA7, NPC1L1, BDH1, CFHR5, LCAT, F13B, APCS, RAB20, ANGPTL3

Signature 3 from HPCA (147):
A1CF AADAC ABCB11 ACAT1 ACSM5 ADH1A ADH1B ADH1C AFM AGMAT AHSG AKR1C4 ALDH2 ALDH3A2 AMBP ANGPTL3 APCS APOA1 APOA2 APOC3 APOE APOF APOL1 ARG1 BHMT
C1R C4BPA C5 C6 C8A C8B C8G CCDC198 CCDC69 CCL16 CDO1 CEACAM1 CEBPA CFH CPB2 CPN2 CRP CXCL2 CYB5A CYP2A6 CYP2A7 CYP2C8 CYP2C9 CYP2J2 CYP3A5
CYP4F12 DDC DEFB1 DIO1 DPYS EHHADH ELF3 EPHX1 EPHX2 F10 F11 F13B F2 F5 F7 F9 FABP1 FCN2 FGA FGB FGG FGL1 G6PC1 GADD45G GC
GCGR GCH1 GCKR GSTA1 HAAO HAL HAO1 HGFAC HMGCS2 HP HPX HRG HSD17B6 HYAL1 IGFALS IL17RB ITIH3 KHK KLKB1 KNG1 KYNU LBP LCAT LGALS4 MAN1A1
MIA2 MLXIPL MT1F MT1G MT1X NPC1L1 NR1H4 OGDHL ORM1 OSGIN1 PCK1 PCSK6 PGCKA1 PLA2G2A PON1 PROZ PZP SEC14L4 SERPINA1 SERPINA10 SERPINA6 SERPINA7 SERPINC1 SERPIND1 SERPINF2
SERPING1 SHC2 SLC17A2 SLC17A4 SLC22A1 SLC22A7 SLC27A2 SLC27A5 SLC2A2 SLC30A10 SLC38A3 SLC38A4 SLC47A1 SLC6A1 SLC7A2 SLCO1B1 SLCO1B3 SPINK1 TAT TM4SF5 UGT2B4 UPB1
